Transcription factor: ZNF385D (zinc finger protein 385D)
Species: Homo sapiens
Database: ChEA3 tissue library, lung
Content: genes co-expressed with the factor in samples of this tissue

Co-expressed genes (300):
LANCL3, WHAMMP2, ZNF271P, GNAZ, PLA2G12A, CXCR2P1, GFI1B, NT5C3A, GLYATL1P1, GCSAML, PPBPP2, SH3TC2, DAPP1, RP11-142C4.5, TRAPPC3L, AP000705.8, MED12L, AKAP19, ACSBG1, RP11-1180F24.1, CPNE5, ALOX12, SELP, CCT6A3P, SBSPON,
CCDC175, RP3-370M22.8, LIMS1, MPIG6B, RGS18, TNNC2, TRIM58, ENKUR, GLYATL1P2, ITGA2B, BET1, MAP3K7CL, DNM3, CAMTA1, STMP1, P2RY12, CHRNA2, PTP4A2P2, SNCA, LYPLAL1, MORC1, PF4, RSPH14, TMEM40, AVPR1A,
P2RX1, GET1, PIP4P2, TAL1, RP11-578F21.9, LY6G6F, TUBB1, ANKRD55, NFE2, RGS10, VCF2, MARCHF2, GASK1A, MTHFD2L, EFHC2, GP1BA, GSTA6P, PRKAR2B, RGS6, TMEM91, OST4, SVIP, GUCY1B1, HEMGN, SLFN14,
GP6, ITGB3, CMTM5, ACRBP, TLK1, CAVIN2, EMC3, CFAP161, PPBP, AC007906.1, MFAP3L, GNB5, GRAP2, BEND2, CLEC1B, LY6G5C, MFSD2B, SNAP23, BANK1, MTFR1L, MLH3, GNG11, PARVB, CABP5, HBQ1,
PCSK6, LIPC, METTL21EP, DYTN, GLYATL1, SEC14L5, GRB14, NAT8B, TREML1, SLC8A3, SMIM5, RRM2P3, RUFY1, DDX11L16, HACD4, GATA1, CD226, ITGB3BP, MAX, LAMP5, TUBA8, CEP162, PGBD4P1, ARMCX6, LOXHD1,
SH3BGRL2, PVALB, PLEKHA8P1, KIF28P, SNN, TRAPPC2, SCGB1C2, TMEM140, STON2, KCND3, SPX, GP5, MINDY1, KIF2A, MMD, RP11-142C4.4, CCT6A2P, DDX11L9, LYRM1, GMPR, WHAMMP3, PLAAT1, PCP2, LGALS12, CETP,
TSPAN33, TLR5, CA2, TBXA2R, RP11-550F7.1, CIDECP1, MPP1, FRMD3, ZNF542P, CGRRF1, NT5M, XK, AGBL5, AQP10, DDX11L2, HNRNPA1P40, RAB37, LSM1, ANK1, PCYT1B, RAB4A, CRYL1, MPL, CDH20, ARHGAP18,
AL356053.1, C12orf76, RSU1, TTC33, PF4V1, PTCRA, EGF, DGKG, TMC3, FAXDC2, TM6SF1, TMEM185A, MYOM1, SCGB1C1, MIR1199, SLC18A2, NMNAT3, SCLT1, LY6G6D, ZMYND12, MCTP1, ELOVL7, ZNF365, RABGAP1L, GP9,
TRPC2, SWI5, TPT1P4, RP11-179A10.2, PGRMC1, GGTA1P, ARPC1B, AP003068.18, DYNLRB1, RBPMS2, OR2B6, MCUR1, GPR55, SEPTIN5, CARD19, ZNF185, THEM5, XIRP2, UIMC1, DAMA-236L13.19, DUSP22, NT5C3AP1, NDUFAF4P3, LY6G6E, VN1R110P,
PIP4K2A, H2AC6, AMN1, SCFD2, SMIM3, ZCCHC17, PDZK1IP1, PTPN18, RP1-34B20.4, LAMTOR1, CRBN, ESAM, FKBP1B, DIMT1, GTF3C6, ASB8, CTD-3092A11.3, TRBV7-5, ASS1P1, SH3BGRL, TSPAN2, RP11-798K23.5, ARHGAP6, DDX11L5, NCBP2L,
GABARAPL2, ILK, ATL1, PDCD10, ACCSL, TRIM40, PRUNE1, AC093616.4, PTGS1, SPDYC, SSX2IP, PXT1, TPTEP1, NDUFA5, INKA1, CKLF-CMTM1, SLC24A3, DDX11L10, TMCC2, GRTP1, RNF212B, RP11-673C5.1, TSPAN18, GNG8, NCOA4,
PADI4, SMPD4P1, HTR2A, EHD3, RCHY1, CAPN11, LIMS3, NDUFA6, HEXIM2, TXNL4B, NUDT19, ZFAND1, NRGN, RAB31, RP11-632K20.2, SEPTIN4, ANKDD1B, AC006116.27, AIG1, DDX11L1, RP5-1055C14.6, DMTN, TRAPPC1, KCNMB1, FERMT3
